microRNA set: plasma lipoprotein particle clearance
Species: Homo sapiens
Database: miEAA, miRPathDB GO Biological process mature

microRNAs (6):
- hsa-miR-615-3p
- hsa-miR-649
- hsa-miR-744-5p
- hsa-miR-5590-5p
- hsa-miR-140-5p
- hsa-miR-199a-5p
